# TNPO3

Organism: Homo sapiens
Source: Enrichr library BioPlex 2017
Set type: proteins that physically interact with the named protein or belong to its complex
Resource: http://bioplex.hms.harvard.edu/

Genes (31):
VSIG2, OPRM1, STX5, SCARA3, TMEM171, ATP2B2, LUC7L, SIGLECL1, HTR2C, FZD10, FCGRT, VASN, COMTD1, P2RX4, LYPD3, CD70, VSIG1, RP2, PTGER3, RSRP1, BCAM, MICA, CLK3, TNFRSF1A, SCN2B,
VIPR2, ST6GAL1, P2RY12, P2RX5, CD274, PACC1
